Gene list: SSTK
Species: Homo sapiens
Database: Harmonizome dataset Kinase Library Serine Threonine Kinome Atlas
Description: testis-specific serine kinase 6. This intronless gene encodes a member of the CAMK (calcium/calmodulin-dependent) serine/threonine protein kinase family. The encoded kinase has a broad expression pattern but is described as testis-specific due to effects on fertility. Male mice which lack the gene encoding a highly similar protein are sterile and have morphologically abnormal sperm. [provided by RefSeq, Jan 2012] (NCBI Entrez Gene Database, 83983)
Set type: kinase
Association: substrate-kinase associations from high-thorughput phosphoproteomics data
Measurement: protein phosphorylation by PSPA

Genes (100):
- VPS50 (VPS50 subunit of EARP/GARPII complex)
- PDE3B (phosphodiesterase 3B)
- TNFAIP2 (TNF alpha induced protein 2)
- ARHGEF12 (Rho guanine nucleotide exchange factor 12)
- SLC39A3 (solute carrier family 39 member 3)
- EML3 (EMAP like 3)
- ARHGAP30 (Rho GTPase activating protein 30)
- TMEM100 (transmembrane protein 100)
- ZBTB44 (zinc finger and BTB domain containing 44)
- RRAD (RRAD, Ras related glycolysis inhibitor and calcium channel regulator)
- LSM7 (LSM7 homolog, U6 small nuclear RNA and mRNA degradation associated)
- PPP1R8 (protein phosphatase 1 regulatory subunit 8)
- TRA2A (transformer 2 alpha homolog)
- SLC2A13 (solute carrier family 2 member 13)
- REM2 (RRAD and GEM like GTPase 2)
- DENND6A (DENN domain containing 6A)
- SLC39A10 (solute carrier family 39 member 10)
- LARP1 (La ribonucleoprotein 1, translational regulator)
- PLK1 (polo like kinase 1)
- MCOLN2 (mucolipin TRP cation channel 2)
- ISCU (iron-sulfur cluster assembly enzyme)
- USP13 (ubiquitin specific peptidase 13)
- SENP2 (SUMO specific peptidase 2)
- SAMM50 (SAMM50 sorting and assembly machinery component)
- PALM2AKAP2 (PALM2 and AKAP2 fusion)
- ARFGAP2 (ARF GTPase activating protein 2)
- PRRT3 (proline rich transmembrane protein 3)
- CFTR (CF transmembrane conductance regulator)
- SELENON (selenoprotein N)
- KIAA1614 (KIAA1614)
- FAM107B (family with sequence similarity 107 member B)
- SH3BP4 (SH3 domain binding protein 4)
- PELI1 (pellino E3 ubiquitin protein ligase 1)
- USP40 (ubiquitin specific peptidase 40)
- TRIM32 (tripartite motif containing 32)
- DUSP9 (dual specificity phosphatase 9)
- NAV1 (neuron navigator 1)
- RANBP2 (RAN binding protein 2)
- PLEKHA6 (pleckstrin homology domain containing A6)
- TOR4A (torsin family 4 member A)
- SACK1B (scaffolding CK1 anchoring protein B)
- TERF2IP (TERF2 interacting protein)
- PLEC (plectin)
- MYO7B (myosin VIIB)
- SRSF2 (serine and arginine rich splicing factor 2)
- PIGB (phosphatidylinositol glycan anchor biosynthesis class B)
- AKAP5 (A-kinase anchoring protein 5)
- PITPNM2 (phosphatidylinositol transfer protein membrane associated 2)
- BCL9L (BCL9 like)
- DUSP7 (dual specificity phosphatase 7)
- RFFL (ring finger and FYVE like domain containing E3 ubiquitin protein ligase)
- BRWD1 (bromodomain and WD repeat domain containing 1)
- CAMK2G (calcium/calmodulin dependent protein kinase II gamma)
- WDR46 (WD repeat domain 46)
- PRKD1 (protein kinase D1)
- PRKD2 (protein kinase D2)
- PRKD3 (protein kinase D3)
- RARA (retinoic acid receptor alpha)
- SUPT16H (SPT16 homolog, facilitates chromatin remodeling subunit)
- TBC1D14 (TBC1 domain family member 14)
- MAPKBP1 (mitogen-activated protein kinase binding protein 1)
- ATAD2 (ATPase family AAA domain containing 2)
- ITSN2 (intersectin 2)
- THOP1 (thimet oligopeptidase 1)
- RGS3 (regulator of G protein signaling 3)
- NCOA6 (nuclear receptor coactivator 6)
- KCMF1 (potassium channel modulatory factor 1)
- HERC4 (HECT and RLD domain containing E3 ubiquitin protein ligase 4)
- NOAZFP (nucleolar atypical zinc finger)
- TP53I11 (tumor protein p53 inducible protein 11)
- KIAA1217 (KIAA1217)
- LYL1 (LYL1 basic helix-loop-helix family member)
- GEM (GTP binding protein overexpressed in skeletal muscle)
- PHF6 (PHD finger protein 6)
- FLNA (filamin A)
- GABRB1 (gamma-aminobutyric acid type A receptor subunit beta1)
- SCLT1 (sodium channel and clathrin linker 1)
- KIF11 (kinesin family member 11)
- NLRP3 (NLR family pyrin domain containing 3)
- OSBPL10 (oxysterol binding protein like 10)
- MAST2 (microtubule associated serine/threonine kinase 2)
- MAST4 (microtubule associated serine/threonine kinase family member 4)
- TLN1 (talin 1)
- DGKZ (diacylglycerol kinase zeta)
- SENP7 (SUMO specific peptidase 7)
- DCLRE1C (DNA cross-link repair 1C)
- CDC26 (cell division cycle 26)
- ADRA1A (adrenoceptor alpha 1A)
- SLC8A1 (solute carrier family 8 member A1)
- GABRB3 (gamma-aminobutyric acid type A receptor subunit beta3)
- NOP2 (NOP2 nucleolar protein)
- APC (APC regulator of Wnt signaling pathway)
- ARHGAP22 (Rho GTPase activating protein 22)
- RAP1B (RAP1B, member of RAS oncogene family)
- CAVIN2 (caveolae associated protein 2)
- CCDC88B (coiled-coil and HOOK domain protein 88B)
- PDCD5 (programmed cell death 5)
- KANK2 (KN motif and ankyrin repeat domains 2)
- SF1 (splicing factor 1)
- FNDC3B (fibronectin type III domain containing 3B)
